Set: MP_INCREASED_SUSCEPTIBILITY_TO_VIRAL_INFECTION
Species: Mus musculus
Database: MSigDB 2026.2.Mm, Mammalian Phenotype Ontology
Description: greater likelihood that an organism will develop ill effects from a viral infection or from components of or toxins produced by a virus
Exact source: MP:0002418

Members (170):
1700016L21Rik Ace2 Adar Agbl4 Agbl5 Aim2 Ap3b1 Apobec3 Arhgef2 Atf2 Bpifa1 Bsg Bst2 Cabin1 Ccr1 Ccr2 Ccr5 Ccr6 Cd14 Cd207 Cd4 Cd59a Cd70 Cd8a Cgas
Cimap2 Col1a1 Cxcl10 Cxcr2 Cxcr4 Ddx60 Dhx58 Diaph1 Dicer1 Dpp4 Dtnbp1 Ebi3 Egfr Eif2ak2 Eif2ak4 Elf4 Fas Fasl Flt3 Foxn1 Gsdmd Gt(ROSA)26Sor Gzmm H2-T23 Hcfc2
Hps5 Ifi207 Ifi44 Ifih1 Ifit1 Ifit2 Ifitm3 Ifnar1 Ifnar2 Ifnb1 Ifne Ifng Ifngr1 Ifnl3 Ifnlr1 Igha Ighm Ikbkb Ikbke Il12a Il15 Il34 Il36g Il6 Irf1
Irf3 Irf4 Irf7 Irf8 Irf9 Jak3 Kcnj8 Kdelr1 Klra17 Klra8 Klrc1 Kpna4 Lrrc55os Lrrc8e Lst1 Lta Lyst Mavs Mbtps1 Mmp9 Msr1 Mst1r Muc4 Myd88 Ncr1
Nedd9 Neurl3 Nfe2 Nlrp6 Nlrp9b Nlrx1 Pik3cd Pik3cg Plat Plcg2 Polg Ppm1d Ppp1r14c Prf1 Psmb9 Ptgdr Ptprc Ptx3 Pycard Rab27a Rdur Reg3g Relb Rigi Rnasel
Rnf115 Rnf144a Samd9l Samhd1 Sarm1 Selenok Serpinb9 Serpine1 Sertad3 Sfn Sftpa1 Sftpd Sh2d1a Slamf1 Slfn2 Snrnp40 Socs4 Stat1 Stat2 Sting1 Stx11 Tap1 Ticam1 Ticam2 Tlr3
Tlr4 Tlr9 Tnf Trim14 Trim35 Trim41 Trim65 Tyk2 Tyrobp Ubl7 Unc13d Unc93b1 Usp20 Xaf1 Xpr1 Zbp1 Zcchc3 Zdhhc1 Znfx1 Zup1
